Organism: Caenorhabditis elegans
Source: Alliance of Genome Resources disease annotations
Evidence codes: IEA electronic annotation

Associated genes (55):
- aap-1 (SH2 domain-containing protein): implicated via orthology, IEA based on PIK3R1 (Hsa)
- air-2 (Aurora/IPL1-related protein kinase 2): marker via orthology, IEA based on AURKA (Hsa); IEA based on AURKB (Hsa)
- apr-1 (Adenomatous polyposis coli protein;Adenomatous polyposis coli protein-related protein 1): implicated via orthology, IEA based on APC (Hsa)
- bir-1 (Chromosomal passenger complex protein bir-1): marker via orthology, IEA based on BIRC5 (Hsa)
- bir-2 (Baculoviral IAP repeat-containing protein bir-2): marker via orthology, IEA based on BIRC5 (Hsa)
- C36B7.2 (Protein kinase domain-containing protein): marker via orthology, IEA based on CDK2 (Hsa)
- cah-5 (Putative carbonic anhydrase 5): marker via orthology, IEA based on CA9 (Hsa)
- ceh-24 (Homeobox protein ceh-24): implicated via orthology, IEA based on NKX2-1 (Hsa)
- chk-2 (Serine/threonine-protein kinase chk-2): implicated via orthology, IEA based on CHEK2 (Hsa)
- chkr-2 (non-specific serine/threonine protein kinase): implicated via orthology, IEA based on CHEK2 (Hsa)
- cki-1 (Cyclin-dependent kinase inhibitor 1): marker via orthology, IEA based on CDKN1B (Hsa)
- cki-2 (Cyclin-dependent kinase inhibitor domain-containing protein): marker via orthology, IEA based on CDKN1B (Hsa)
- cri-2 (Putative metalloproteinase inhibitor tag-225): marker via orthology, IEA based on TIMP1 (Hsa), TIMP2 (Hsa), TIMP4 (Hsa)
- cua-1 (P-type Cu(+) transporter): marker via orthology, IEA based on ATP7B (Hsa)
- cwn-1 (Protein Wnt-1): marker via orthology, IEA based on WNT4 (Hsa)
- cwn-2 (Protein Wnt-2): marker via orthology, IEA based on WNT5A (Hsa)
- cyb-1 (G2/mitotic-specific cyclin-B1): marker via orthology, IEA based on CCNB1 (Hsa)
- cyb-2.1 (G2/mitotic-specific cyclin-B): marker via orthology, IEA based on CCNB1 (Hsa)
- cyb-2.2 (Cyclin N-terminal domain-containing protein): marker via orthology, IEA based on CCNB1 (Hsa)
- cye-1 (G1/S-specific cyclin-E): marker via orthology, IEA based on CCNE1 (Hsa)
- daf-18 (Phosphatidylinositol 3,4,5-trisphosphate 3-phosphatase and dual-specificity protein phosphatase daf-18): implicated via orthology, IEA based on PTEN (Hsa)
- dbl-1 (Protein dbl-1): marker via orthology, IEA based on BMP4 (Hsa)
- egl-15 (Myoblast growth factor receptor egl-15;receptor protein-tyrosine kinase): implicated via orthology, IEA based on FGFR2 (Hsa)
- enol-1 (Enolase): marker via orthology, IEA based on ENO2 (Hsa)
- F49B2.6 (Aminopeptidase): marker via orthology, IEA based on ERAP1 (Hsa); IEA based on LNPEP (Hsa)
- F59F5.3 (Protein kinase domain-containing protein): marker via orthology, IEA based on PDGFRB (Hsa)
- ftt-2 (14-3-3 domain-containing protein;14-3-3-like protein 2): marker via orthology, IEA based on SFN (Hsa)
- gei-8 (Nuclear receptor corepressor 1): marker via orthology, IEA based on NCOR2 (Hsa)
- gsk-3 (Glycogen synthase kinase-3): marker via orthology, IEA based on GSK3B (Hsa)
- hda-2 (Putative histone deacetylase 2): marker via orthology, IEA based on HDAC3 (Hsa)
- hmp-2 (Armadillo/beta-catenin-like repeat protein;Beta-catenin-like protein hmp-2): implicated via orthology, IEA based on CTNNB1 (Hsa)
- jun-1 (BZIP domain-containing protein;Transcription factor jun-1): marker via orthology, IEA based on JUN (Hsa)
- K03B8.6 (uncharacterized protein): marker via orthology, IEA based on MMP9 (Hsa)
- kin-32 (Inactive tyrosine-protein kinase kin-32): marker via orthology, IEA based on PTK2 (Hsa)
- let-23 (Receptor tyrosine-protein kinase let-23;receptor protein-tyrosine kinase): marker via orthology, IEA based on EGFR (Hsa), ERBB2 (Hsa), ERBB3 (Hsa), ERBB4 (Hsa)
- let-60 (Ras protein let-60): marker via orthology, IEA based on HRAS (Hsa) | implicated via orthology, IEA based on KRAS (Hsa)
- let-756 (Protein let-756): marker via orthology, IEA based on FGF7 (Hsa)
- lin-45 (Raf homolog serine/threonine-protein kinase): implicated via orthology, IEA based on BRAF (Hsa)
- mpk-1 (Mitogen-activated protein kinase mpk-1): marker via orthology, IEA based on MAPK1 (Hsa), MAPK3 (Hsa)
- ost-1 (Kazal-like domain-containing protein;SPARC): implicated via orthology, IEA based on SPARC (Hsa)
- par-5 (14-3-3 domain-containing protein;14-3-3-like protein 1): marker via orthology, IEA based on SFN (Hsa)
- pkc-2 (Protein kinase C;Protein kinase C-like 2): marker via orthology, IEA based on PRKCA (Hsa)
- pole-1 (DNA polymerase epsilon catalytic subunit): implicated via orthology, IEA based on POLE (Hsa)
- rnt-1 (Runt-related transcription factor rnt-1): implicated via orthology, IEA based on RUNX3 (Hsa)
- rsf-1 (Ras association domain-containing protein 1 homolog): implicated via orthology, IEA based on RASSF1 (Hsa)
- sem-5 (Sex muscle abnormal protein 5): marker via orthology, IEA based on GRB2 (Hsa)
- sma-4 (Dwarfin sma-4;MH2 domain-containing protein): marker via orthology, IEA based on SMAD4 (Hsa) | implicated via orthology, IEA based on SMAD4 (Hsa)
- tes-1 (uncharacterized protein): marker via orthology, IEA based on TES (Hsa)
- timp-1 (NTR domain-containing protein): marker via orthology, IEA based on TIMP2 (Hsa)
- tsp-5 (Tetraspanin): marker via orthology, IEA based on CD82 (Hsa)
- tsp-8 (Tetraspanin): marker via orthology, IEA based on CD82 (Hsa)
- ver-1 (Protein ver-1): marker via orthology, IEA based on KDR (Hsa); IEA based on PDGFRA (Hsa)
- ver-3 (Tyrosine-protein kinase receptor ver-3): marker via orthology, IEA based on KDR (Hsa)
- ver-4 (Tyrosine-protein kinase receptor ver-4): marker via orthology, IEA based on KDR (Hsa)
- zmp-5 (Peptidase metallopeptidase domain-containing protein): marker via orthology, IEA based on MMP8 (Hsa)

Further genes annotated to more specific terms (12):
C54G4.4, ccm-3, daf-16, gpx-3, gpx-4, gpx-5, let-526, rnr-2, sftb-1, T15B7.1, tsg-101, ZK154.4

Disease: endometrial carcinoma
A endometrial cancer that is located in the tissue lining the uterus.
Identifier: DOID:2871
Synonyms: carcinoma of endometrium; carcinoma of the endometrium; endometrial carcinomas; endometrioid carcinoma of female reproductive system; endometrium carcinoma; endometrium carcinomas
Parent terms: is a endometrial cancer; is a carcinoma
Child terms with annotated genes: uterine corpus endometrial carcinoma (1); Endometrioid Carcinomas (16)
